Pathway: mercaptolactate-cysteine disulfiduria pathway
Species: Homo sapiens
Database: Rat Genome Database Pathway Ontology annotations
Description: An autosomal condition resulting from alterations in cysteine metabolism due to defects in the enzyme mercaptopyruvate sulfurtransferase.
Identifier: PW:0002568
Synonyms: mixed disulfiduria pathway
Parent terms: is a inborn error of amino acid metabolism pathway
Evidence codes: EXP inferred from experiment

Genes annotated directly: EXP from SMPDB (9):
- CARS1 (cysteinyl-tRNA synthetase 1)
- CDO1 (cysteine dioxygenase type 1)
- CTH (cystathionine gamma-lyase)
- CTNS (cystinosin, lysosomal cystine transporter)
- GCLC (glutamate-cysteine ligase catalytic subunit)
- GCLM (glutamate-cysteine ligase modifier subunit)
- GOT1 (glutamic-oxaloacetic transaminase 1)
- LDHAL6A (lactate dehydrogenase A like 6A)
- MPST (mercaptopyruvate sulfurtransferase)
